artery development
Danio rerio, ZFIN single-gene phenotypes, by affected structure or process

The progression of the artery over time, from its initial formation to the mature structure. An artery is a blood vessel that carries blood away from the heart to a capillary bed.

Identifier: GO:0060840
Parent terms: is a blood vessel development
Child terms with annotated genes: aorta development (7); artery morphogenesis (12)
Aspect: biological process

Genes whose perturbation gives this phenotype (1):
- myo6a (myosin VIa): (disrupted) y1Tg + MO1-myo6a ZDB-PUB-100504-20

Further genes annotated to more specific terms (15):
gata2a, pth1r, kdrl, chd7, tbx16, col4a1, amotl2b, notch1a, mtmr8, tnnt2a, ptprja, amotl2a, calcrla, ptprjb.1, meis1b
